Organism: Homo sapiens
Source: Enrichr library Rummagene signatures
Set type: gene sets mined from supplementary tables of open-access papers
Resource: https://rummagene.com/

Labelled up (586):
DPF1, ZNF679, SECTM1, NUTM2D, SEPTIN7, CRACDL, GABBR2, CRACR2A, DYSF, LRRC15, PLEKHM2, TMEM129, RIC8B, NCKIPSD, MPZL2, VAMP7, PRB4, C1QTNF5, NPHP4, SLC4A9, BRI3BP, DONSON, SPHK2, ANKRD28, HBP1,
SMOC2, WDR7, EMCN, KANK3, ANKS6, ZNF23, VAV3, SIMC1, DYRK2, ADH4, AKR1E2, CPD, TIPE2, STX8, GLS2, TPPP, RYK, ANKAR, PAGR1, PODXL2, PYROXD2, GNA12, TNRC6C, ZNF267, TFDP2,
TMEM63B, DNAJC27, MTHFSD, FAM227A, HDGFL2, SHANK1, EPHA6, PRR14, GALK2, TMEM120B, HES2, CBX2, ELAPOR2, ZFP92, ZNF250, RBFOX2, PLCXD1, APMAP, POLD2, OTUB2, BCL2, RHOT1, ASCL5, FADS2, POM121B,
TMEM278, NALF2, SLC25A17, PRX, ZNF263, PFKL, THAP4, HMGXB3, CREBBP, RUMY4, CARD10, WNK3, NCAPH, DDX54, POLR3E, SLX4, SP3, ZSCAN2, DNM3, GSR, CSK, RANBP2, RNPEPL1, PRKAG2, PANK1,
ADGRL2, HECTD2, ETV1, ATG13, ZNF735, AP1B1, NUTM2B, PI4KA, CEP70, NELFA, DEF8, USP37, ANTXR1, GINS3, POM121, PAM, LRRK1, TPM4, SDC1, ODAPH, CDT1, SV2A, NNAT, IKBKG, RABGAP1L,
SPATC1L, GNPTAB, FHIP1B, SIPA1L3, ARMC9, TMEM160, BACE2, ABTB3, DUSP11, STRN, RGS19, CHST10, DNAH2, SPC25, NUTM2A, AVIL, SDCBP2, RABL2B, RABGGTA, RHOV, MOCS2, CYP2U1, INTS4, ZNF76, ANKRD13A,
PRKCQ, PTPRJ, LRRC36, MTSS2, TCFL5, ZBTB4, NDUFAF6, ZNF275, EMILIN1, ARHGEF15, CITED1, KLRB1, USP54, TUSC1, SATB2, TLL1, GPR82, VAV2, LCOR, FAM151A, NXN, RPL36, TYMS, RGS17, GNAZ,
MEGF9, WDR44, CXCL12, CTBP1, ABHD15, RAB22A, MFRP, DNMT3A, CAMK2G, PRH2, SFSWAP, TBC1D31, DIPK2B, ZNF593, RNF103, DIS3L, CACNA1B, KIAA1549L, NUTM2E, H2AB2, H2AB1, MYO5C, AUTS2, GNAQ, HMGB1,
DENND6A, CCDC190, HES6, TRPS1, HDAC5, ETAA1, GJA5, RBM25, ZNF506, CEP131, TRAPPC4, RBM7, PLEKHA5, ZKSCAN3, ARHGEF17, CD276, FPGS, TCAF2, AIG1, SPG7, TMEM150C, LMBR1, ALKBH8, ZKSCAN4, NALF1,
ADAR, PPP2R2A, NYAP1, FGF7, MRPL24, TSNAXIP1, YPEL3, FAM78A, STK11, MAMDC4, MGST1, ZNF790, MTF1, ENO2, ZNF362, DBN1, ANKRD33, TADA1, ULK1, ALKBH7, KCNN4, ZNF341, RUMY2, MIDN, ATL1,
UNC5CL, PIWIL2, TCERG1, TUB, VSTM4, DHTKD1, WDTC1, CRMP1, ITGA10, ANKRD9, NTN3, KIF15, GARNL3, ASXL2, JMJD6, SHISA2, CHD6, DLAT, FAM227B, ALMS1, MYL2, ARID1B, USF2, PIP5K1C, BOLL,
FBLN5, BCL9, LSM8, AMDHD2, LRRC4, BSN, NREP, USP20, ZNF503, KLHL22, CRYBB3, BTBD6, SLC25A1, DNTTIP1, PPP2R3B, TBXAS1, EPB41L3, SYNJ1, LRRC28, MLF2, TMEM74, MME, MSH5, CCND3, FAM89A,
GLT8D2, NFIC, DACH1, LURAP1, FKBP7, ATP8B3, FBXL19, NFATC4, AASDH, ARV1, ADRA1D, PTGFRN, SERPINB6, MARVELD1, DENND5A, ABCG1, CORO1A, CAMK2B, DNAJB2, CHRNG, NME2P1, HMOX2, UIMC1, RPP25, LOXL3,
MBP, COL5A1, ENKD1, SPEF2, TMEM94, PLXNA3, TACO1, RIMS1, NCKAP5, CIC, MAP3K4, NALCN, XYLB, NR3C2, ODF2, SLC67A2, KIF4B, PLEKHH3, HERC3, ITGBL1, TRIP10, UTP25, CAMKK1, PHF20, HHIPL1,
NUTM2F, PRB2, PARD6B, SLC24A1, SH3BP2, SRM, BHLHE41, LPGAT1, PHF20L1, TGIF1, NRK, MBD6, FXN, HAUS4, IL31RA, ANKRD13B, NACA, GPR107, PHLDB2, CNTRL, SLC50A1, SCARA3, LTBP1, EFCAB12, ARHGEF4,
HK2, CRYAA, CACNA1G, PPP1R3E, GSPT1, ARHGEF25, ACAP3, HSPA14, PHC2, CC2D1B, DCLK2, DDAH1, PRB1, MT2A, FAM120C, MEX3A, STARD3NL, GAS6, WNT5B, CYRIB, ARRB1, KPNA3, RASSF9, RXRA, USP45,
FOXP4, MBD2, ZDHHC3, PPM1L, COMMD5, EXOC2, GPX2, NPAS1, RCAN3, PABPC4L, HMCES, HACE1, ARB2A, EXPH5, TRAK2, RUMY3, RWDD3, YPEL1, NOLC1, HLA-DRB4, TTLL12, ZNF606, ACVR1, KCTD6, TBX3,
PRR12, CFAP206, DIP2A, SNX21, EME2, CMAS, CABLES2, URM1, RHOF, NME1-NME2, MRPS17, ABCB9, RAB28, HMOX1, PPME1, GTF3C1, SP4, NHSL2, CACNG6, ZRANB3, GPI, KLHL13, CTXN1, PKDREJ, CCDC30,
GK5, ZNF639, CARHSP1, TTLL3, ANAPC1, KIAA2012, HLA-DRB1, NUTM2G, DOCK5, MEX3D, ZMYM3, LRP11, E2F8, HLA-DRB3, VSIR, NEB, SGPP1, GDAP1, ZSWIM5, ZNF486, HAGHL, FHL2, POM121C, SALL3, ARMCX2,
FAM124B, MCM2, BRD3, NDRG3, PER1, HLA-DRB5, MED22, NPTX1, RALGDS, LRRC41, TDP1, LDLR, DENND6B, RASD2, SOX5, MAGEE1, PTPN4, KCNC3, TCAF2C, SULT1C2, ANKRD6, SETDB2, CDKN2A, TMEM150A, UNC45A,
HIC1, PRH1, CYB5R2, GNB2, CYP2S1, PLEKHG4, REV3L, CCDC18, MARCHF2, ZNF423, VEPH1, H2AB3, SLC16A6, KDM2B, SH2D3C, GPRIN1, NME2, KLF16, NXPH4, OGN, DYNC2I2, STRIP1, TMEM132A, CACNB1, DOCK8,
ZNF722, AP5S1, CLMP, MTCL2, SEPHS2, DEPDC1, FAM163A, TMEM131L, SEMA3F, CHST14, COL27A1, SETD1B, PRB3, KAT6B, NQO2, RILPL1, TBXA2R, ZBTB37, PPP1R9A, DLGAP3, EVI5L, BNC2, UBXN8, PHKG1, PALD1,
LARGE1, MPRIP, COL18A1, CDK14, ZSCAN22, MAPK8IP1, SHE, UROS, KIF4A, RUMY1, PCDHGA8, NSD2, NEIL3, RP1L1, CREM, TUBB3, SDC2, NELFB, RORA, GSN, PRICKLE1, IQSEC1, ADAM20, WDSUB1, MBOAT2,
ARSA, NFIX, PHF12, ATP1A4, BCL7A, TMC6, MT1X, NUGGC, VWA1, RABL2A, ZNF839

Set: PMC7205785-JCMM-24-4981-s005.xlsx-up siWT Vs siNC-Unnamed 7
Study: PMC7205785
